# acetyltransferase activity

Organism: Caenorhabditis elegans
Source: Gene Ontology annotations
Aspect: molecular function
Evidence codes: IEA electronic annotation; ISS sequence or structural similarity

Catalysis of the transfer of an acetyl group to an acceptor molecule.

Genes annotated directly (1):
- sphk-1 (Sphingosine kinase 1): enables, ISS

Genes annotated directly: enables, IEA (15):
C56G2.15, F21C10.9, F30F8.10, F31F7.1, F40F4.7, F54E7.9, gna-2, jmjd-5, natb-1, natc-2, pcaf-1, T10B5.4, Y38A10A.7, ZK1098.11, ZK228.4

Further genes annotated to more specific terms (42):
acaa-2 acl-7 anat-1 atat-2 B0395.3 C29F9.5 C29F9.6 C49F5.5 cbp-1 cbp-2 cbp-3 cha-1 D2023.4 daf-31 dlat-1 dlat-2 eco-1 elpc-3 fasn-1 gna-1 hadb-1 hat-1 kat-1 lsy-12 M7.12
M7.8 mec-17 mys-1 mys-2 mys-4 natc-1 nath-10 R05H10.1 R05H10.7 R13D11.4 T02G5.7 T25B9.1 taf-1 W02D7.4 W02D7.5 Y67D2.5 ZK1010.10

Identifier: GO:0016407
Synonyms: acetylase activity
Parent terms: is a acyltransferase activity, transferring groups other than amino-acyl groups
Child terms with annotated genes: N-acetyltransferase activity (40); O-acetyltransferase activity (3); S-acetyltransferase activity (3); C-acetyltransferase activity (5); tRNA uridine(34) acetyltransferase activity (1)
